Organism: Homo sapiens
Source: Harmonizome dataset GO Biological Process Annotations 2015 (part 2 of 2)
Set type: biological process

Genes, continued:
LITAF, PUS1, UCN, MAP2K6, ZNF383, MSC, GFI1B, BACE2, HNRNPD, PRMT7, SLC26A3, MORF4L2, TRIM52, WRAP53, MNAT1, CC2D1B, ZNF107, MED21, RBPJ, POU3F3, MEF2D, GUF1, ZNF517, MTERF4, UBP1,
GHSR, SNAPC1, LSM14B, RAC1, CYTL1, ANHX, NOD2, FLI1, SP9, EIF4E3, ZNF589, TP73, ZNF676, FOXD4, RRN3, ZNF382, HOXD10, TP53, ZNF277, DRD3, ZBTB21, ZFY, TRIM16, LMO1, PAX7,
UTP4, WNT8A, GJA1, HIPK3, EPM2AIP1, BRWD3, TRNAU1AP, FGFR2, MUSK, MAPK13, ZNF169, EZH1, DDRGK1, HLTF, CAMK4, HMG20A, SETD2, HNF1A, PDGFB, DNTTIP1, IKZF3, SMYD2, BLM, TRIM5, SLC40A1,
ZNF772, RPS6KB1, TBPL2, MAFA, KLF11, ZNF439, SMARCD1, TCEAL3, TRIM13, EFNA1, CDK7, ZNF20, NFE4, ZNF280D, CHRDL1, RPS6KB2, TBX6, ZNF217, ZNF473, DHX33, ILK, EIF4H, GLMN, UBE2D2, KAT5,
HNRNPAB, DMRT1, DHFR, NOTO, MKNK1, HLX, ZNF780A, ZNF829, HMGB2, E4F1, ZXDC, ZNF76, USP16, RPS6KA1, CEBPA, TARDBP, NR3C2, ELK3, DACT1, EOMES, ZNF33B, UBA52, NFXL1, ERN2, ZNF502,
PURB, LRP6, ATN1, NOTCH1, SBNO1, FKTN, ZNF311, IKZF1, ZNF366, ATF5, ANP32A, COA3, PGBD1, PAX5, PHF5A, MAML3, BCL6, ZNF486, SMARCAL1, OSM, ZNF592, PITX1, ZHX3, ZBTB25, TSC22D1,
NCOA2, DUXA, OLIG3, KMT2A, MYCL, ACVR2B, SNF8, GAS6, NFATC3, S100A12, IL12B, TRAPPC2, BUD23, NAB1, RBBP7, ELL3, PDGFRB, ZNF184, CIPC, CREBRF, POMC, ACTL6B, TAF5L, HOXC9, STRN3,
ZNF680, ZNF705G, ZNF528, MYB, NGF, PRG4, TRERF1, AFF4, CCNK, HOXC6, ZNF692, BCL3, ZNF891, ZNF630, CAVIN4, CIDEA, RAMP1, GDF6, NOX4, TRIB3, ANKRD49, LIF, ZNF563, POU2F1, PTK2B,
ZNF789, ZNF688, PUM3, SKIL, SUPT3H, AMELX, RBM15, ORMDL1, TAF9B, SREBF1, MNX1, PAIP1, SELENOT, CDK1, MACROH2A2, HNRNPK, ATXN1L, ZNF730, ZNF429, NKX3-2, ONECUT3, WDTC1, TADA3, NOTCH2, PF4,
ZNF616, RSF1, MECOM, PARP1, ZNF761, TSC22D3, TWSG1, TLR7, TRIP13, ATRX, ARID3C, GLIS3, IRS2, CDON, CARM1, ACER2, RCBTB1, C14orf39, IRX5, LARS2, POFUT1, ING4, TOX, LEUTX, SMAD1,
AHI1, PKNOX2, ZBTB47, ZNF512B, NLK, EGFR, DYRK2, CCR7, ESCO1, VGLL4, SMARCD2, GABPB2, CENPU, GRHL2, SP3, HOXA5, NUPR1, ZNF823, RNF168, TAF6L, ZNF682, ZBTB34, STAT5A, TNNI2, WWTR1,
EIF3A, PRDX3, ESRRG, ACD, CERS1, KMT5B, TSC2, PDLIM1, ZNF816, EIF3G, FER, MAP2K5, FIZ1, LHX1, TPR, PROP1, HOPX, ASF1A, RHEBL1, THRSP, WNT5A, VPS72, AGO2, MLLT1, MAPK8,
CEBPG, CDKN2A, TNRC18, RFX7, ZNF280C, ARID5B, ZNF880, GDF2, HEXIM1, ASCL2, ECD, ZNF460, ZNF200, ZBTB10, SOX12, IGF2, UBC, PML, ZNF597, GTF2B, NFATC2, VGLL3, ZNF175, AXIN1, HMGN5,
KLF7, JUNB, ZNF551, NFKBIL1, ZGPAT, MED17, CD3D, SIX1, ZNF135, LEO1, LHX2, DRGX, VSX1, ZBED6, ZNF626, WNT7A, ID1, PRDM4, FOXD4L6, BMAL1, ZNF644, ZNF593, DMRT2, POLA1, ZNF491,
PBX1, ZNF619, HES1, ZNHIT3, CD36, ETS1, NOS1, RYR2, GLI4, ZNF835, CHD2, COMMD7, FOXN3, TRIB1, PLAC8, EGR2, ZNF77, SS18, ZNF746, FHL2, HSF2, ZNF689, ZNF556, MPV17L2, ZNF121,
ZRANB3, AEBP2, SRSF10, ADIPOQ, HELLS, ORMDL2, BCL2, DRAP1, NKX3-1, ZNF672, GATA3, GRM5, CTIF, ZKSCAN7, TBX15, CTBP2, GCN1, NFATC1, ARID1A, SS18L1, MYRF, ZNF347, SRA1, TGS1, HES6,
FOXC1, ANKRD2, DNMT3A, PBRM1, ZNF461, DMRTC2, MED20, ZBTB24, OGT, TRAF3, ZNF449, FOXN2, ZNF736, CENPF, THAP7, BAZ2A, DRD2, DEAF1, TLR8, P2RY1, TNRC6B, ZFP90, EBF1, GTF2IRD1, TFAP2B,
KMT2B, EIF3CL, MYCBP2, ERF, MED31, APBB1, BCL6B, TAB3, ZNF404, MRGBP, ZNF26, ZNF44, MED16, NF2, FGFR4, AGTR2, BAZ1A, NR4A3, RBPMS, USP13, EIF1, NKX2-4, F2, KLF16, ZSCAN21,
NCBP1, JAZF1, NAA16, MAP2K1, BRCA2, ACTR5, LMO2, BACH2, FHIT, ELAVL1, LOXL2, EEFSEC, PAX1, ZNF544, ZNF771, MED1, ZSCAN1, IFNL1, CEBPD, EIF3H, PYDC1, FZD1, POLDIP3, TAF7, ISL1,
ZNF837, TAB2, ZFP69B, HIVEP1, EIF3B, VARS2, EYA2, ZNF202, SFRP2, IRX4, IL10, TRIM14, DPF1, PBX3, UBTF, MED4, ZNF605, PSTK, ZBTB12, MAGEA1, EIF5A, CAPRIN2, ICE1, CACTIN, CAVIN1,
GDF1, JARID2, ISX, ARMCX3, ZNF354B, SOX10, TCF15, ARID3A, TBX1, ZEB1, PAX3, SUV39H2, NUCLEOLIN, UBE2D3, ZNF768, MAPK15, XRN2, DDX3X, ZNF17, TLE5, RPS9, ZNF613, ZNF599, CDK4, BMP5,
DENND4A, ITGB2, TAF15, LRP8, PXYLP1, LIN28B, ZBTB32, ATXN7, ZNF256, TFAP4, PRDM16, SERTAD3, TICAM1, TFB2M, TTC5, SSBP3, ELF4, NEUROD2, SMURF2, CCNA2, TRIM33, SP140L, ZFP92, CARD9, ZNF808,
RPS6KA4, TRIM31, ZIC2, SOX4, NRBF2, ZSCAN23, HSPA5, TLX1, ZFP41, FMR1, HMX3, KLF3, PA2G4, ZFP36L2, KRABD5, TBX4, USP15, ABLIM1, NKX1-2, GTF3A, ZNF710, MYOCD, RPS3, IMPACT, SETD1A,
PID1, TSHZ2, ZNF300, TMEM100, HBE1, S1PR1, ZNF462, ZNF410, SIM1, DR1, TAF1B, HOMEZ, PELP1, HRAS, FOXK1, RERE, SENP1, PTPRK, EIF2S1, CDC5L, EAPP, USP3, ZNF573, KLF9, POLR2B,
HAT1, LTB, SALL2, SERPINF2, ZBTB41, TAB1, ARF4, ESR2, TNFRSF1A, TDG, ZNF284, SLC51B, ZNF317, ZNF600, ITGB3BP, ZNF618, SMARCC2, CD40, PFN1, TSC22D2, ZNF737, HAND1, ZNF611, KCTD13, OLIG2,
MYOG, DHX36, ONECUT1, RPS14, MED12, FOXJ2, LRIF1, CGA, MAP3K9, MAML2, ZNF649, ZBTB8A, CDH1, RNF141, IRF2BPL, HMGB3, FABP4, TCF20, ZNF358, TRNP1, SYNCRIP, DDX1, RTF1, MZB1, PRAMEF2,
SETDB2, DDX25, PPP1R15A, HMG20B, MAFB, ADAM8, EIF3K, COMMD8, CAPRIN1, PIDD1, FGF2, ARHGAP35, ZFP36, PBXIP1, ZNF37A, ELP5, ZNF19, CAT, CSF3, KHDRBS3, ZNF232, ZNF790, TAF4B, ATAD2B, SMAD5,
ZNF587, MYCBP, ARID4A, ZNF248, BCAS3, SENP2, PEX14, MESP1, SFMBT1, PTGES2, MAP3K7, NOTCH3, ZNF33A, GATA4, MT3, NSD1, IFT74, SP2, ZNF713, ZNF25, MTPN, MIXL1, MYT1, ZBTB26, ESR1,
TERF2IP, CDK11B, CBX1, MARCHF8, ZNF334, IFNB1, SAMD4B, ZNF646, EPRS1, POU6F2, USP21, ZNF516, PIWIL3, IL5, ACVR2A, IWS1, GAL, KLF6, ZFPL1, KLF4, HOXA3, GLO1, SMAD3, SERP1, ELP6,
CREB3L2, GTF2IRD2, FECH, CHD1, GTF2E2, TLR4, SHC1, PBX2, CAPN3, GPBP1, CASK, DPPA4, SGF29, TAF1D, EIF5B, FOXD3, ZFP82, FCER2, CNOT7, RWDD3, HDAC9, NR1I2, CC2D1A, TFAM, CNOT9,
GCM1, SPEN, ZGLP1, IRF3, MLX, BBX, CAPN15, THOC5, TBX10, RNF14, PPRC1, CNOT11, TCF7L2, HEXB, WT1, DCC, STING1, RHOXF1, DNA2, HOXB4, EIF3L, SLTM, MAPK14, LIN54, PRMT5,
PHB1, TNP1, LARP6, FOXH1, TMPO, ZNF226, DPF2, ZNF266, ATF4, EGR3, BRD4, ZNF770, MTDH, HOXD3, TFEC, FOXD4L1, NEO1, ASCL3, SMARCD3, ZBTB16, S100A9, POLR2K, SMARCB1, CNOT6, RFC1,
SAP18, POU1F1, ZNF230, TADA2A, HCRT, CREBL2, ATXN2, IFT57, CDAN1, NR0B1, TONSL, BRD8, ZNF567, DCAF1, MED12L, FNIP1, THRB, ZNF658, CARD11, GBX1, ZNF865, SNAPC5, HOXC4, ZNF415, RPS6KA3,
SND1, ZNF12, OGFOD1, ZNF492, INSM2, GTF2A1, SIX3, OGG1, ARL2BP, ZNF565, RPS6KA6, AGRN, COMMD10, ABHD14B, ZNF74, ASF1B, ELAVL2, LHX5, GSC, SAMD11, PQBP1, HAS3, RBL2, HYAL2, TCERG1,
WTIP, NFKBIZ, VSIR, TNKS, POLR2J, ZNF583, AP2A1, TLE4, LARP4B, SLC30A9, TARBP2, EMX1, FOXJ3, SUB1, NUP62, OVOL3, COMMD5, TGFBR1, PDGFC, KANK2, GSX1, PHF8, GTF2H5, ASH2L, ZNF711,
PRNP, NRARP, VGLL1, ELOB, ATAD2, UPF1, ETV3L, UTP15, TIPIN, ZNF316, LIMD1, SLC9A1, DBX1, NPAS3, TFB1M, TBL1Y, HAND2, COMMD9, BCL2L12, TIA1, LRRFIP1, ZNF329, XBP1, HDAC4, SAFB,
ATF7IP2, TRIM28, ZNF83, EIF3M, TGIF1, HIP1, FCN3, NFKBIB, BPTF, MDK, LZTR1, UQCC2, PLA2G10, SKIC8, RHOXF2, L3MBTL3, TLE6, ENC1, SMARCA1, TEAD3, TNFRSF8, ZBTB1, VEZF1, MRTFA, EDA2R,
ZNF354C, ZNF496, VARS1, WDR5, PPIE, PLA2G6, NOL11, PHF12, GFPT1, HBP1, RFX1, ZNF431, TCEAL4, FOXN4, AGO4, LMO4, RIDA, PLRG1, ZKSCAN1, TFAP2A, ZNF559, IFNA17, CASZ1, NCOA6, NEUROG3,
CBX8, HDGFL1, BSX, TNF, HMGA2, GATA6, MAF1, GREM1, NR2F2, PTF1A, CUX1, ZNF521, TUT4, ZNF524, ZNF562, ROR2, EIF4B, POLR2I, ZNF513, PADI4, HOXD1, KCNIP3, EIF2B2, ZIC5, ELL2,
CYP1B1, DDIT3, ZNF624, ZNHIT1, NLRC4, DVL1, PIAS3, HOXB5, USF1, CBFA2T2, ZIC1, ETV5, BANP, ALX3, NR2E1, BANK1, MKNK2, SETD1B, TP53INP1, ESRRB, PREB, TCF21, ATMIN, ANKRD33, ZNF141,
ZNF467, LRP5, RNF187, ZNF671, ZSCAN20, MED25, NOBOX, CDX2, E2F3, ITGA2, RTRAF, EID2, RELA, NLRC5, ZFP64, JUN, HSPA8, ZIM2, CREG1, UBE3A, TSG101, NHLH2, MEOX1, BIRC2, PHTF2,
ZNF747, ZNF124, ERG, ZFX, APLP1, ZNF432, FOXA1, ZNF286B, GALR1, BZW1, ATF6, TRIP6, ARHGEF11, ZNF841, TCEAL5, TBX19, PHIP, RPL38, RNF41, HELZ2, ZNF454, SETD3, PSEN1, RPTOR, SEPSECS,
IL25, SERTAD2, AICDA, SP100, STAG2, EIF3J, PADI2, ASXL3, ABLIM2, ZNF585B, LBX1, ATF6B, THOC1, NLRC3, ZNF695, ZSCAN18, ARHGAP22, KMT2E, SCAND3, BCLAF1, APBB2, EBI3, TOM1L1, ZNF280A, LOXL3,
ARGLU1, PRR13, SVIP, PEX2, RFX6, SAMD4A, CEBPE, IL31RA, BTAF1, MED14, ZNF407, AGER, ZNF446, PRAMEF22, HSPB1, NR0B2, MED15, DYRK1B, HNRNPA2B1, ZBTB2, ELOA3DP, SP6, EREG, GABPB1, TNFSF8,
MACC1, PRDM5, ERCC6, TWIST2, TXK, KDM7A, ZNF707, ZNF510, CDKN1B, ONECUT2, TBX2, CHD4, YAP1, GREM2, IL6, COMMD6, ZNF705D, BRF2, BEND6, ZNF32, SUPT16H, SIRT1, MEIS3, MAPK10, USP9Y,
NSUN4, ZNF205, KDM1A, GATAD2B, NFKB2, GSK3B, HDAC7, GALR2, NEK4, MED18, HOXB8, ZBTB8B, KMT5A, PRDM8, MTERF3, HOXC11, RELN, NOC2L, RBMS3, LBH, GPS2, ZNF114, ZNF91, DAPK1, ZNF875,
VSX2, CHUK, TRAF2, ZKSCAN5, ITGA8, ZNF607, LONP1, HOXA7, PINK1, FOXM1, DDX41, NIF3L1, CIRBP, CHP1, RIOX1, PRDM13, EPHA5, TAGLN3, ING5, CASP8AP2, MBD2, MITF, RPS6KA5, RFX8, SNCA,
INO80, RCOR1, KDM5A, PAX6, KRABD1, CEP290, DTD1, POLR2D, SPHK1, SUCO, ZNF296, UBB, CTBP1, ZNF442, PAX4, DEDD, HOXC13, RAX2, PDX1, EIF4E, NCOA4, TAF7L, LHX6, HDAC1, VEGFA,
TAF10, ZBTB33, ZNF827, BARHL1, METAP1, MDM2, CXCL10, SOX8, EIF2AK3, IMP3, OTULIN, ALKBH4, INO80C, INSIG2, HDGF, GTF2A1L, SORBS3, FZD5, POLR2G, SQSTM1, RCOR2, RIPPLY1, UNCX, CD4, TRIP11,
GRB10, TRAF1, PHF11, NR2F6, PRG3, ZBTB45, S100A1, ELP1, MOV10, SOX21, ZNF775, IGBP1, DUSP26, DNAJC17, PARP14, MTRF1, ZNF75D, ZNF136, CDCA7L, NFKB1, DTD2, ATOH8, TSSK4, TRIM32, ZNF30,
TBX22, WWC3, SOX6, ZNF273, CYLD, COPRS, EGR4, PRPF6, ZNF397, CELF4, HJV, HOXD11, PGR, SIX5, IGF2BP1, SIRT7, GCK, HR, IL11, LCORL, APBB3, TBP, ZNF800, IL1A, ZNF507,
FOXP1, TBX20, BCL9, CAMKK2, AJUBA, RIOX2, COL1A1, ZNF287, ZNF514, CFLAR, CNPY2, NR4A2, FOXO1, BHLHE23, ZNF675, MOSPD1, CRIPTO, ZNF518B, PHF10, ZNF225, SMC1A, PRDX5, LPXN, MLLT3, RFXANK,
PTPN14, FOS, RUNX1, SUFU, CDK12, RNF25, RELB, OSR1, ALX4, ZFP42, BMP8B, RNF20, ELP3, GDF5, RNF31, ZNF92, ZFP30, SRP9, STAT1, ZNF260, ZNF574, ZNF727, ZNF714, GTF2E1, REXO4,
MYBL1, RGS14, SEC24A, UBR2, MEF2A, GLMP, ZBTB42, SMAD4, IREB2, GTF2F2, OVOL1, FEZF1, SLIRP, DNAJC2, BRDT, CD276, NR1I3, ZNF398, ELOA, EIF2A, PNRC1, SCML4, ENG, CBFB, CHURC1,
FOXI3, BLZF1, NKRF, HAX1, BHLHA15, IRF4, MAMLD1, DMRTB1, RPS27L, CRY1, TAF3, KITLG, E2F2, APOA2, HES4, DMTF1, INS, ZNF80, PPP1CB, NKX2-8, INSIG1, FGF23, HIPK2, MED27, ZZZ3,
DDX5, ASXL1, ZNF302, HSBP1, CAMK1D, CRK, CSRNP1, IL9, ZNF550, KDM4B, TFAP2C, PSMA6, ZNF280B, PRKAR1A, EIF4A2, VAV1, HES2, CGGBP1, BUD31, RRP8, GZF1, ZNF253, AKNA, SFRP1, TSHZ1,
AFF3, QKI, PPP1R13L, HOXA9, CD38, SREBF2, CIART, HPN, SCRT2, NEUROG2, HNF4G, ZNF740, DPRX, FOXP4, PRAME, ZNF43, PRKCQ, AZU1, ZNF174, ZNF101, HIF1A, MNT, CHMP1A, EIF4G2, ZNF677,
PRR16, FHOD1, EEF2, RB1CC1, TNFAIP1, CD3E, MED13L, UTF1, DMRT3, JUP, FOXP3, BMAL2, MEPCE, SAFB2, ZNF773, EPAS1, KDM3B, FLII, HOXD4, SPZ1, EIF3I, NR1H2, NFE2, NLRP12, CPEB3,
PIWIL4, GDNF, CBX6, EIF3C, ZNF554, ARX, CRTC2, DMAP1, CHD3, STN1, BMPR1B, DNM2, NANOG, CAND1, ZPR1, ZNF117, SIGIRR, CIITA, FOXC2, RIPK2, THAP11, ETF1, PRDM10, MAFG, HTATSF1,
CCDC88A, CCND1, RYBP, OR7D2, BCL9L, BCL11B, LARS1, CIAO3, ZNF578, ZNF134, GATA5, IFNA7, PDE8A, ZHX1, TBL1X, CELA1, NPAS2, SOAT1, AR, AHR, PRKCI, VHL, ZBTB37, NRF1, CDK5RAP3,
UQCC1, USP22, KHDRBS2, NCOA5, AHRR, BMP10, BARX1, TEAD1, HES3, IFNA16, EYA1, POU5F2, OVOL2, ACTN2, CIAO1, ARFGEF1, CCAR1, CENPK, CARHSP1, NR1D2, ZNF451, DNAJC1, TP53INP2, RUVBL1, ICMT,
NR1H3, ETV1, MAPK1, ASB1, POLR2L, ZNF276, IGF1R, ZNF254, RAP2C, POU3F2, TRIM15, MCRS1, DEDD2, AREG, ZNF846, IRX6, ZNF132, HOXB13, ZNF620, GTF2IRD2B, PNN, DACH2, RARG, EIF1B, ZNF860,
ACVR1, GAPDH, PAXIP1, MAK, ZFYVE16, USP51, PRDM14, RGMB, NELFB, PDGFRA, GATAD2A, ZNF709, NCBP2, HOXC10, CCNE1, CHD5, IGF2BP2, SMARCE1, ZXDA, VAX2, NFE2L3, ZNF81, PKIA, NTF3, BHLHA9,
ZNF879, OGA, E2F7, RBPJL, NFX1, LEP, POU2F2, HMGB4, PHF2, MYC, LRPPRC, ZNF426, PELI1, DDR2, UBE2N, RPS27A, ZNF268, TMEM229A, ZNF700, HOXB9, THAP1, ZBTB11, KLF5, CREBBP, CUL2,
MAEL, SBNO2, IL17A, FERD3L, TDRD3, RPL6, HSF1, SKI, GTF2A2, TLX2, KDM5B, WAC, GABPA, OTX2, TRIM34, MRPL12, EP300, CARD14, TCEA2, SOD2, PLA2G1B, BRPF1, ZNF580, AFAP1L2, LEFTY1,
PCBD2, MZF1, TFE3, SHH, CCL19, ZNF324, PTH, AIP, SOST, KDM4D, IRF2BP2, SPDEF, COPS5, MED6, PARM1, CHEK2, BMP7, HP1BP3, HCFC2, ZBED3, TFCP2L1, ACOD1, PPP2R1A, INHBB, ZFP28,
ZNF665, CRY2, ZNF326, TNIP1, CDKN1C, ZSCAN25, CBX7, AKAP17A, PPP3CA, BATF2, COPS2, NKX2-1, ZNF208, BOLL, PAX2, GTF2H3, SOX15, MORF4L1, RNF139, UPF3B, CHCHD3, JAK2, SHOX2, DLX3, NKX2-2,
ZNF774, SUPT20HL2, ZFP37, ANKRA2, UCP1, PAK3, ABCA2, DLX1, CDK5, ZNF440, CCL21, EIF4G1, PRDM15, ZNF385A, CITED2, ZNF786, TOX4, XCL1, TNRC6A, GSC2, RRM2, CDKN2B, GTF2H4, STRAP, LIMS1,
ETV4, UTS2, EMSY, POLR3F, ZNF16, KRAS, PCBD1, IFNA21, RBBP8, HBZ, SATB2, BNC2, TOPORS, ZNF669, WRNIP1, PRKCD, CUX2, CNOT10, KRABD2, ZNF236, EIF2B1, ATF2, NKX6-2, ZNF560, MTERF2,
TASP1, CCNL1, IRX2, DBP, FOXL1, VPS36, ATOH7, E2F6, GIGYF2, MED7, ZNF112, NAB2, TLX3, RPRD1A, PCGF1, MCF2L, NFATC2IP, ZNF419, PHTF1, EIF4EBP3, GMCL1, ZNF41, ELOF1, ZNF367, PCNA,
HOXB7, SIN3B, SNAI1, IGF1, PHOX2B, ZNF629, LCOR, AKT2, SMARCA2, HIF3A, UBE2I, RFX2, GLI1, UXT, BARHL2, CIB1, ZNF418, BEX1, NCOR1, SERPINE1, CHTOP, IFI27, ZNF267, ZNF324B, ZNF532,
CREB5, MXD4, ELOA2, LMX1B, CSDE1, TAF2, ZNF274, SCML2, DNTTIP2, PLPP3, MXD1, PRRX2, FOXA2, ZNF337, ZNF705A, EIF2AK4, MAF, ZBTB14, ORC1, TACO1, ELF2, TTF1, RAD54L2, ZEB2, DSG4,
ZNF222, CLU, TRMT6

Set: regulation of macromolecule biosynthetic process
Any process that modulates the rate, frequency or extent of the chemical reactions and pathways resulting in the formation of a macromolecule, any molecule of high relative molecular mass, the structure of which essentially comprises the multiple repetition of units derived, actually or conceptually, from molecules of low relative molecular mass. (Gene Ontology, GO_0010556)
Link: http://amigo.geneontology.org/amigo/term/GO:0010556
